Organism: Mus musculus
Source: miEAA, GO Annotations indirect mature

microRNAs (60):
mmu-miR-10a-5p, mmu-miR-10b-5p, mmu-miR-1192, mmu-miR-122-5p, mmu-miR-125b-2-3p, mmu-miR-1264-3p, mmu-miR-136-5p, mmu-miR-155-5p, mmu-miR-15a-5p, mmu-miR-17-5p, mmu-miR-181a-5p, mmu-miR-183-5p, mmu-miR-185-5p, mmu-miR-1906, mmu-miR-190a-5p, mmu-miR-1912-3p, mmu-miR-1927, mmu-miR-1958, mmu-miR-19b-3p, mmu-miR-200a-3p, mmu-miR-200b-3p, mmu-miR-200c-3p, mmu-miR-204-5p, mmu-miR-22-5p, mmu-miR-223-3p,
mmu-miR-26a-5p, mmu-miR-290a-5p, mmu-miR-292a-5p, mmu-miR-298-5p, mmu-miR-301b-3p, mmu-miR-3065-5p, mmu-miR-3067-5p, mmu-miR-30e-5p, mmu-miR-339-5p, mmu-miR-340-5p, mmu-miR-342-3p, mmu-miR-3473a, mmu-miR-34b-5p, mmu-miR-362-5p, mmu-miR-377-3p, mmu-miR-425-5p, mmu-miR-466a-3p, mmu-miR-466d-3p, mmu-miR-466d-5p, mmu-miR-466i-5p, mmu-miR-466k, mmu-miR-466l-5p, mmu-miR-495-3p, mmu-miR-5101, mmu-miR-511-5p,
mmu-miR-532-5p, mmu-miR-541-5p, mmu-miR-543-3p, mmu-miR-706, mmu-miR-709, mmu-miR-743b-5p, mmu-miR-7b-5p, mmu-miR-804, mmu-miR-882, mmu-miR-9-5p

microRNA set: positive regulation of dendritic spine morphogenesis (GO:0061003)
